Set: basic amino acid transport
Species: Homo sapiens
Database: Harmonizome dataset GO Biological Process Annotations 2015
Description: The directed movement of basic amino acids, amino acids with a pH above 7, into, out of or within a cell, or between cells, by means of some agent such as a transporter or pore. (Gene Ontology, GO_0015802)
Link: http://amigo.geneontology.org/amigo/term/GO:0015802
Set type: biological process

Genes (11):
SLC66A1, SLC3A1, SLC7A3, SLC11A1, SLC38A7, SLC7A1, SLC7A4, SLC38A3, SLC15A4, SLC7A2, CLN3
